abnormal female reproductive system physiology
Mus musculus (genes given as human orthologs), Harmonizome dataset MPO Gene-Phenotype Associations

Link: http://www.informatics.jax.org/searches/Phat.cgi?id=MP:0003699
Set type: phenotype
Association: gene-phenotype associations from phenotyping studies of knockout mice
Measurement: association by various assays depending on phenotype

Genes (543):
NDC1 WNT3A BMAL1 POMGNT1 AKR1C3 DACT1 TRAF3IP2 ANTXR2 OTC UBAP2L BCL2L1 GSX1 BUB1B GHR PRDM1 SLC35C1 CKS2 NRG1 PTPN6 AGR2 TNS1 ASPM MRC1 CAV1 MCPH1
MAFB HOXA13 VDR PAX8 IL11RA GADD45A MGAT2 NKX2-2 ZP2 PLA2G4A PATZ1 ADAMTS1 TIMP1 ASPH KMT2C NRIP1 ZAR1 KITLG KCNN3 CHST10 KISS1R ADRM1 PCSK4 PTH2 MPZ
PARL NEK1 IL5 CGA CCND2 PDGFB ADCY3 TP73 MSH4 PTGFR HR NPR2 INHA CPEB3 BDNF SMARCAD1 LFNG HK1 PANK2 PSEN1 CCDC169-SOHLH2 AKR1A1 TPST1 SLC11A2 WDR48
NR1D1 LIPC HFM1 SAMD4A ANKH UBE2Q1 CACNA1A NOBOX MYC KLF5 DAZ2 ADM EOMES FGFR3 MECOM F13A1 BRWD1 TSN LARGE1 AREG AR CBS CDC14B POR SFRP4
PSMC4 KDM1B NR5A2 WNT6 GRM1 MDM2 HMX3 AIRN HPGD FGFR2 CDKN1B AKAP1 SYCP1 NPM2 SYCE1 PIN1 TAF4B ATP7B DSCAM RAD23B RELB IL2RG GDF9 ABCB4 CPEB1
CXXC1 MLH1 ZGLP1 NR4A1 AGTPBP1 SPTA1 VRK1 ZBTB7B NOS2 RAD21L1 TERC TMPRSS6 STK36 ZC3HC1 SYCP3 MITF LHB PER1 DPPA4 FOXA2 GGT1 SYCE3 PRL NRARP MSH5
EYA1 LBR RINT1 BSG NCOA6 MTA2 CELF1 IL15 IL13 VEZT FANCA LPP PTGS1 NR1H2 CHST8 GJA1 MYBL1 NBN DNAH11 MOS WNT7A RSPO1 PLCB1 CYP7B1 CUL4A
PRDM14 CLIC4 DNMT3L SMC1B CLPP PSMC3 KPNA6 VEGFA SAFB CCND1 TNFRSF11A TYROBP GPR149 LPAR3 ETV5 CNR1 TIPARP VSX2 LHX3 SP4 NCOA3 KMT2E FOXN1 FANCG GABBR1
CYP19A1 ZP3 SLX4 STAT5B GJA4 DLGAP5 STAT5A RXFP1 PABPC1L MCM9 ANTXR1 TCF3 HOXA10 PCSK2 FETUB ARHGDIA TIAL1 TP63 OCA2 DCN EXO1 NCOA1 MLH3 PTCH1 CSF1
UBE3A TNFSF11 UPF1 BRCA2 KIF18A PER2 ITGB1 OVOL1 MEIOB LEPR PTPN11 PRKRA MARK2 RSPO2 SULT1E1 CFTR NR1H3 HSF1 DDR1 INHBB FUS SLC13A1 CLOCK PI4K2A LIF
TYR FIGLA KALRN IL6ST NR2F2 MIR9-3 LGR4 COMT IKBKG CAMK4 FGA ZEB1 MCM8 INSL5 SPAG6 B3GALNT1 ATXN7 ACOX1 SGPL1 TBX6 ZP1 PROP1 CEBPB AXIN1 USP1
SULF2 DNMT1 LATS1 RANBP9 DAZAP1 CEP290 NANOS3 USP14 SAT1 NPC1 FANCC NUMBL FST DICER1 HAND1 INHBA CSHL1 BMP15 REC8 PDE4D EWSR1 ANPEP AP3B1 MAD2L2 FANCL
RYBP EGR1 PXMP2 CDC20 FZD4 CRTC1 ABCA1 NTF3 DRD2 H3-3A FKBP4 ESR1 AFP SCD INSL3 AAAS SH3PXD2B EIF4H CD9 MARF1 BRK1 IL4 SOCS5 KIF11 VANGL2
KISS1 TEX12 CDK2 FZD1 CACNA2D2 AMBP FGG ACVR2A TTPA CLCN1 DIDO1 AP3D1 IGF2R FOXL2 PRLR LEP GATM CHRNA7 ARNT STAT6 JAG2 ARID5B RLN1 UBB GNRHR
ABCG5 PCYT1A LHFPL2 AGT PGR OXT HSP90AA1 SLC12A2 SGO2 KIT CDC73 ESR2 SOX3 TBX3 CSF1R NCOA2 GPR3 ALPG ATF4 ZNF830 CDKN1C HERC2 TLR3 POSTN BTF3
NPY4R LPIN1 CYP27B1 SLC6A6 RELN KPNA1 HORMAD1 NFIA TCL1A SH2B1 DPPA3 NOS3 ADCYAP1 TOP3B NRK SRY CAMK2G ZFP36L2 NLRP5 CCS LMNA SPATA22 FOXO3 PTGER2 ACSL4
SRC TERB1 PRF1 RAD51C CHD7 GATA5 NOS1 AFF1 KRT8 EDA ZFX SIAH1 ATM E2F4 LBH MEI1 EPHA1 KCNJ6 SYCP2 IFNGR1 CASK UBE2A PRDM9 OOEP CALCRL
APC ARID4A PCYT1B PADI6 THRA FSHB PPP1R13L SIRT1 BRCA1 PLG ID2 ZNF613 AHR NR5A1 NHLH2 CSF2 FADS2 CYP11B2 NR2E1 ERCC2 TYRP1 GRID2 DMD ASTL PRMT1
WHRN DHCR24 CDH1 BMP4 LIN28A FUT2 C3 FLNA TNFAIP6 EDARADD BMPR1B LCN2 KMT2A VGF DDR2 NOTCH3 POLG MCL1 PAX6 CDK4 FSHR YBX2 UBR2 DMC1 TBPL2
NEURL1 PDE3A BMP2 DMBX1 KIF19 IRS2 MAGEL2 ALX3 LHX9 PTGS2 ATAD2B KMT2B DLL3 NACC1 HSF2 GSN APAF1 MBTPS1 SHARPIN PTTG1 DDX20 MST1R ABCA2 PCSK6 TNF
CHUK B4GALT1 HMGA2 KHDC3L FOXC1 CDC25B PRKCE AIRE SYCE2 FMN2 SLC7A7 SPO11 GTF2I TGIF1 RORA PTX3 TET1 LMX1A SOD1 GNRH1 TSHR SLC30A1 LHCGR ATP7A CDK6
WWTR1 SRD5A1 ADCYAP1R1 ITGB3 HSPA5 CABLES1 PTPRS CDX2 SMARCB1 HOXA11 ELOVL5 SIRT6 COPS2 SUN1 SCARB1 IFNG CENPB MRE11
